Organism: Homo sapiens
Source: DSigDB
Evidence: ChEMBL activity

Targets (6):
- CBX1 (chromobox 1): Potency 6.0 nM
- CYP1A2 (cytochrome P450 family 1 subfamily A member 2)
- CYP2C19 (cytochrome P450 family 2 subfamily C member 19)
- CYP2C9 (cytochrome P450 family 2 subfamily C member 9)
- CYP2D6 (cytochrome P450 family 2 subfamily D member 6 (gene/pseudogene))
- CYP3A4 (cytochrome P450 family 3 subfamily A member 4): Potency 12589.3 nM

Compound: trimethoprim
